HIPK1 (homeodomain interacting protein kinase 1)
Homo sapiens, KEA3, GTEx.coexp library

Content: genes co-expressed with the kinase across GTEx samples

Co-expressed genes (300):
ABCA17P, ACRBP, ACRV1, ADAM29, ADGB, ADNP-AS1, AGBL2, AGBL5, AK8, AK9, AKAP14, AKAP3, ALMS1, ANKMY1, APH1B, ARID2, ARID4B, ARIH1, ARMC2, ARMC3, ARRDC5, BAG5, BBIP1, BRAF, BRAP,
BRD1, BRDT, BTG4, C16orf86, C16orf96, C1orf141, C5orf58, C6orf118, CABLES2, CABYR, CALR3, CATSPER2, CATSPERD, CATSPERE, CATSPERG, CBL, CCDC110, CCDC126, CCDC13, CCDC136, CCDC157, CCDC158, CCDC180, CCDC33, CCDC60,
CCDC62, CCER1, CEP76, CFAP100, CFAP107, CFAP141, CFAP184, CFAP206, CFAP221, CFAP251, CFAP276, CFAP299, CFAP300, CFAP43, CFAP45, CFAP46, CFAP53, CFAP57, CFAP65, CFAP74, CFAP77, CFAP92, CFAP97D1, CFAP99, CMTM1,
CMTM2, COIL, CRAMP1, CRY1, CSNK1G2-AS1, CUL3, DAW1, DBIL5P, DCAF1, DCUN1D1, DDI1, DDX20, DDX4, DDX53, DEUP1, DNAAF1, DNAAF6, DNAH10, DNAH3, DNAI1, DNAI2, DNAI4, DNAI7, DOT1L, DRC1,
DRC10, DRC2, DRC5, DRC7, DRICH1, DYNLRB2, EFCAB10, EFCAB5, EFCAB6, EFHB, EHD1, EIF4ENIF1, EP300, FAM209A, FAM209B, FAM217A, FAM53C, FAM81B, FANK1, FBRS, FBXL13, FBXO15, FBXO24, FHAD1, FLACC1,
GAPVD1, GIGYF2, GK3, GKAP1, GPR135, GRK4, HEATR4, HORMAD1, HSF5, HSPA1L, HSPA4L, HYDIN, IK, IQCN, IQUB, ISG20L2, JARID2, JHY, KASH5, KAT7, KDM5B, KIAA0586, KIF27, KIF2B, KLHL10,
KMT2C, LCA5L, LEMD1, LETM2, LINC02395, LMNTD1, LRRC18, LRRC36, LRRC37B, LRRC46, LRRC71, LRRC9, LRRIQ1, LRTOMT, MAEL, MAP3K14-AS1, MAP3K19, MAPKBP1, MED26, MEIOC, MEX3C, MNS1, NAA11, NEK4, NEK5,
NPIPB6, NR6A1, NT5C1B, NUP210L, NUP214, NUP98, ODAD1, ODAD2, ODAD4, ODF2, OPRM1, PABPC3, PAFAH1B1, PAPOLB, PCP2, PHF7, PHTF1, PIAS2, PIAS4, PIH1D2, PP2D1, PPIL6, PPP1R42, PRC1-AS1, PRSS54,
PRSS55, QRICH2, RAPGEF6, RBM44, RFPL3S, RFX2, RGS22, RIBC1, RNF133, RNF138, RNF19B, RNF32, RNF38, ROPN1L, RSBN1, RSPH10B, RSPH10B2, RSPH9, SAMD15, SAP130, SAXO1, SAXO4, SBF1, SBNO1, SCAND3,
SENP1, SFMBT1, SIRPD, SLC22A14, SLC26A8, SLC9C2, SLX4, SMG7, SOFU1, SOX30, SPA17, SPACA1, SPACA9, SPAG17, SPAG6, SPATA17, SPATA31F1, SPATA31G1, SPATS1, SPDYA, SPMIP4, SPPL2C, SRPK2, SSX2IP, STPG1,
SWT1, TDRD6, TDRD9, TEKT1, TEKT2, TEKT3, TEKT4, TEKTIP1, TEX26, TEX55, TLE4, TLK2, TMEM232, TRAPPC8, TRIM13, TRIM33, TRIM36, TSGA10, TSNAXIP1, TSSK3, TSSK4, TTC16, TTC21A, TTC23L, TTC29,
TTLL10, TTLL5, UBN2, UBTD2, USP32, USP42, USP44, VCF1, VWA3B, WAC, WDR20, WDR48, WDR93, ZBBX, ZBTB20, ZBTB35, ZC3H11D, ZCCHC14, ZFAND4, ZFP91, ZNF473, ZNF487, ZNF646, ZNF709, ZNF821
